# MYF6 (myogenic factor 6)

Organism: Homo sapiens
Source: RegNetwork

Targets (8):
ID3, ACACB, CALM3, CSRP3, ID2, CALM2, ID1, CALM1
